Phenotype: increased protein level during mitotic G1 phase
Species: Schizosaccharomyces pombe
Database: PomBase single-locus phenotype annotations
Description: A cell phenotype observed in the vegetative growth phase of the life cycle in which the amount of protein measured in a cell during G1 phase of the mitotic cell cycle is higher than normal. Total protein or a specific protein may be affected.
Identifier: FYPO:0004108
Synonyms: increased protein level during mitotic G1 phase during vegetative growth
Parent terms: is a increased protein level during vegetative growth

Genes whose perturbation gives this phenotype (3):
- cdc10 (DNA-binding transcription factor, MBF transcription factor complex subunit Cdc10): cdc10-129 (amino_acid_mutation, Not assayed or wild type, Western blot assay) PMID:8521500
- srw1 (substrate-specific mitotic G1 APC coactivator Srw1/Ste9): srw1delta (deletion, Western blot assay) PMID:10921876
- ubc4 (ubiquitin-conjugating enzyme Ubc4): ubc4-delta1-87 (partial_amino_acid_deletion, Not assayed or wild type, Western blot assay) PMID:12724408
